# increased brown fat cell number

Organism: Mus musculus
Source: Mouse Genome Informatics, Mammalian Phenotype annotations of single-gene genotypes

increase in the number of fat cells from the thermogenic form of adipose tissue

Genes whose perturbation gives this phenotype (4):
- Ccdc92 (coiled-coil domain containing 92): Ccdc92<tm1a(KOMP)Mbp>/Ccdc92<tm1a(KOMP)Mbp> PMID:36594018
- Crtc3 (CREB regulated transcription coactivator 3): Crtc3<tm1Mmy>/Crtc3<tm1Mmy> PMID:21164481
- Lrp6 (low density lipoprotein receptor-related protein 6): Lrp6<Gt(LST067)Byg>/Lrp6<+> PMID:22232553
- Sertad2 (SERTA domain containing 2): Sertad2<Gt(OST98734)Lex>/Sertad2<Gt(OST98734)Lex> PMID:23291629

Identifier: MP:0009127
Synonyms: increased brown adipocyte cell number; increased brown lipocyte cell number
Parent terms: is a abnormal brown fat cell number
